GO term: tissue regeneration
Species: Arabidopsis thaliana
Database: Gene Ontology annotations
Description: The regrowth of lost or destroyed tissues.
Identifier: GO:0042246
Parent terms: is a regeneration; is a developmental growth; is a animal gross anatomical part developmental process
Aspect: biological process
Evidence codes: IEP expression pattern; IMP mutant phenotype

Genes annotated directly (2):
- AT1G33811 (GDSL-like Lipase/Acylhydrolase superfamily protein): involved in, IEP PMID:35605192
- AT5G50100 (Putative thiol-disulfide oxidoreductase DCC): acts upstream of or within, IMP PMID:28724620
